histone H3K9me2/H3K9me3 demethylase activity
Caenorhabditis elegans, Gene Ontology annotations

Catalysis of the removal of a methyl group from a tri or a dimethyl-lysine residue at position 9 of the histone H3 protein. This is a dioxygenase reaction that is dependent on Fe(II) and 2-oxoglutarate.

Identifier: GO:0140684
Synonyms: histone H3-tri/dimethyl-lysine-9 demethylase activity
Parent terms: is a 2-oxoglutarate-dependent dioxygenase activity; is a histone H3K9 demethylase activity
Aspect: molecular function
Evidence codes: IDA direct assay; IEA electronic annotation

Genes annotated directly (1):
- jmjd-2 (Lysine-specific demethylase 4): enables, IDA PMID:24685137; IEA
